PMC3102637-1471-2105-12-99-S2.XLSX-11 Sigpathways In AA P 0 001-Unnamed 29 TEAD1
Homo sapiens, Enrichr library Rummagene transcription factors

Study: PMC3102637
Set type: gene sets mined from supplementary tables of open-access papers
Resource: https://rummagene.com/

Genes (12):
GALNT12 CYP4A22 ITGA5 GUCY1B1 CYP4A11 DRD5 KRAS EFNB3 ATP1B4 ITPR3 CHRNG CRKL
